Bactrocera dorsalis: curated Gene Ontology annotations
Source: UniProt-GOA
Evidence codes: ISS sequence or structural similarity

ATP hydrolysis activity (molecular function, GO:0016887)
- P45887 (Actin-5, muscle-specific): enables, ISS
- P83969 (Actin, indirect flight muscle): enables, ISS
- P45886 (Actin-3, muscle-specific): enables, ISS
- P45885 (Actin-2, muscle-specific): enables, ISS
